# tricuspid atresia

Organism: Rattus norvegicus
Source: Rat Genome Database disease ontology annotations
Evidence codes: ISO sequence orthology; ISS sequence or structural similarity

A tricuspid valve disease characterized by a missing or abnormally developed tricuspid heart value at birth.

Genes annotated directly (3):
- Lrp1 (LDL receptor related protein 1): ISO from ClinVar PMID:25741868
- Tgfb3 (transforming growth factor, beta 3): ISO from ClinVar PMID:25741868
- Zfpm2 (zinc finger protein, multitype 2): ISO PMID:10888889; ISS from MouseDO

Identifier: DOID:0080169
Synonyms: Absent Right Atrioventricular Connection; tricuspid atresias; Tricuspid Valve Atresia; tricuspid valve atresias
Parent terms: is a tricuspid valve disease; is a congenital heart disease
